# Irx5 (Iroquois homeobox 5)

Organism: Mus musculus
Source: TFLink, small-scale evidence

Targets (1):
- Kcnd2 (potassium voltage-gated channel, Shal-related family, member 2): inferred by curator [TRRUST]; PMID 29087512, 23573265
